Gene list: abnormal retinal nerve fiber layer morphology
Species: Mus musculus (genes given as human orthologs)
Database: Harmonizome dataset MPO Gene-Phenotype Associations
Description: any structural anomaly of the layer of the retina formed by expansion of the fibers of the optic nerve (Mammalian Phenotype Ontology, MP_0006303)
Link: http://www.informatics.jax.org/searches/Phat.cgi?id=MP:0006303
Set type: phenotype
Association: gene-phenotype associations from phenotyping studies of knockout mice
Measurement: association by various assays depending on phenotype

Genes (13):
OPA3, ITGA6, OPA1, ASPA, POU4F2, LRP5, TSPAN12, NR2E1, FASLG, PAX2, GUCY1A1, ATOH7, SOD1
